Organism: Homo sapiens
Source: Harmonizome dataset TargetScan Predicted Nonconserved microRNA Targets
Set type: microRNA
Association: target gene-microRNA associations predicted using nonconserved miRNA seed sequences
Measurement: association by computational motif search

Genes (200):
SEPTIN2 CALML5 PELI3 ROR2 HPCAL1 KCNJ1 FAM107B WDR3 SURF4 NCKAP5L TBC1D25 HS6ST1 CLUH ATP1A4 SLC45A4 WDFY2 PHETA2 MYT1 CLDN5 BIN1 PLCXD1 IQSEC2 ADAP2 RFC2 R3HCC1
DDX23 ZIC4 ATAD3C MYO7B PHLDA1 PPP2R5B GFRA2 DNAJC16 ORAI2 IL36RN DNAJC30 HECTD3 ERF EPPIN NALCN KRT6C TMEM240 CORO7 ARHGEF1 CNP FBLN2 RTN4RL1 MICOS10-NBL1 OPN4 SYNGR1
LMTK1 FLYWCH1 KLC2 NBL1 SEMA6C ACAP3 LRRC46 REEP2 WWP2 SAMD10 DRC4 ZNF628 CCDC33 RGMA KRT71 CNPY3 HARS1 SOX3 DES FARP1 SERTAD2 HOXA3 MYL6B BCL11B GYS1
LRCH1 EBF4 RPTOR RCN3 PITPNA GPER1 ZMIZ1 PLA2G15 TRIM36 PNMA8B PNMA5 THY1 OSBPL5 DGAT1 MAN1B1 EDNRA ABL2 NHERF2 FAM32A SGSM2 PLEKHG4B DAB2IP MIDEAS PLD4 GPC1
ARFRP1 PRDM12 PHKA2 RAPGEF1 CLXN RGS16 DIDO1 ADGRL1 MIER2 VGLL4 FAM53B PMPCA USP40 SCN1B EEF1A2 SHISA7 MMP25 ADAMTSL1 CYB5B GAREM2 RBPMS EPAS1 AP5B1 CLYBL BBS1
REG4 ASB16-AS1 L3MBTL2 IL11 GLDN MAFK GALNT17 DLGAP4 JCAD HNRNPC PDGFRB DCTN5 STK33 CSNK2A1 TMEM143 FBXW9 CACNA2D4 POLR3H GLI3 IPO9 COL4A3 TUBB4A CLN8 UBL5 PHC2
KPLCE EPHB4 C2CD2 FOXN4 LPO WNT5A ILK OGDH RCOR2 C3orf18 TBX1 HR RIN3 HDDC3 KCNC3 TSPAN31 SLC7A4 EPN3 BCAS3 C10orf90 ZNF212 FAM81A CNN2 SPSB3 TCF7
CLEC2L MMP15 RNF207 ELP5 PLIN4 FLJ22184 CD4 DENND4B FLNA ELOF1 PPDPF IP6K1 BLK APLNR SAP18 PRSS33 MAMDC4 FCRL1 EPS8L3 ARHGEF10 SOD3 SGSM1 CELSR2 KANK2 GTF3C1

Gene list: hsa-miR-744
microRNA 744. microRNAs (miRNAs) are short (20-24 nt) non-coding RNAs that are involved in post-transcriptional regulation of gene expression in multicellular organisms by affecting both the stability and translation of mRNAs. miRNAs are transcribed by RNA polymerase II as part of capped and polyadenylated primary transcripts (pri-miRNAs) that can be either protein-coding or non-coding. The primary transcript is cleaved by the Drosha ribonuclease III enzyme to produce an approximately 70-nt stem-loop precursor miRNA (pre-miRNA), which is further cleaved by the cytoplasmic Dicer ribonuclease to generate the mature miRNA and antisense miRNA star (miRNA*) products. The mature miRNA is incorporated into a RNA-induced silencing complex (RISC), which recognizes target mRNAs through imperfect base pairing with the miRNA and most commonly results in translational inhibition or destabilization of the target mRNA. The RefSeq represents the predicted microRNA stem-loop. [provided by RefSeq, Sep 2009] (NCBI Entrez Gene Database, 100126313)
Link: http://www.targetscan.org/cgi-bin/targetscan/vert_70/targetscan.cgi?mirg=hsa-miR-744
